Relations of Homo sapiens TEX101 in curated interaction databases, through Pathway Commons

TEX101 interacts with ABCE1 (IntAct/BioGRID) [PMID 30097533]; ACADM (IntAct/BioGRID) [PMID 30097533]; ACAT2 (IntAct/BioGRID) [PMID 30097533]; ACE (IntAct/BioGRID) [PMID 30097533]; ACE2 (IntAct/BioGRID) [PMID 30097533]; ACLY (IntAct/BioGRID) [PMID 30097533]; ACP1 (IntAct/BioGRID) [PMID 30097533]; ACP3 (IntAct/BioGRID) [PMID 30097533]; ACTA1 (BioGRID) [PMID 30097533]; ACTB (IntAct/BioGRID) [PMID 30097533]; ACTC1 (IntAct) [PMID 30097533]; ACTR1A (IntAct/BioGRID) [PMID 30097533]; ACTR2 (IntAct/BioGRID) [PMID 30097533]; AK4 (IntAct/BioGRID) [PMID 30097533]; ALDH1A3 (IntAct) [PMID 30097533]; ALDOC (IntAct/BioGRID) [PMID 30097533]; ALPG (IntAct) [PMID 30097533]; ALPP (BioGRID) [PMID 30097533]; ANPEP (IntAct/BioGRID) [PMID 30097533]; AOC3 (IntAct/BioGRID) [PMID 30097533]; AOX1 (IntAct/BioGRID) [PMID 30097533]; APCS (IntAct/BioGRID) [PMID 30097533]; APEH (IntAct/BioGRID) [PMID 30097533]; APMAP (IntAct/BioGRID) [PMID 30097533]; APOA1 (IntAct/BioGRID) [PMID 30097533].
TEX101 interacts with APOA2 (IntAct/BioGRID) [PMID 30097533]; APOA4 (IntAct/BioGRID) [PMID 30097533]; APOC3 (IntAct/BioGRID) [PMID 30097533]; APOD (IntAct/BioGRID) [PMID 30097533]; ARHGAP1 (IntAct/BioGRID) [PMID 30097533]; ARL6IP5 (IntAct/BioGRID) [PMID 30097533]; ARL8A (IntAct) [PMID 30097533]; ARPC1B (IntAct/BioGRID) [PMID 30097533]; ART3 (IntAct/BioGRID) [PMID 30097533]; ATIC (IntAct/BioGRID) [PMID 30097533]; ATP1B1 (IntAct/BioGRID) [PMID 30097533]; ATP5MF (IntAct/BioGRID) [PMID 30097533]; ATP5MG (IntAct/BioGRID) [PMID 30097533]; BRCA1 (BioGRID) [PMID 22990118]; BSG (IntAct/BioGRID) [PMID 30097533]; C4A (IntAct) [PMID 30097533]; CA4 (IntAct/BioGRID) [PMID 30097533]; CAND1 (IntAct/BioGRID) [PMID 30097533]; CAND2 (IntAct/BioGRID) [PMID 30097533]; CANX (IntAct/BioGRID) [PMID 30097533]; CAPZA1 (IntAct/BioGRID) [PMID 30097533]; CAV1 (IntAct/BioGRID) [PMID 30097533]; CCAR2 (IntAct/BioGRID) [PMID 30097533]; CCT4 (IntAct/BioGRID) [PMID 30097533]; CCT7 (IntAct/BioGRID) [PMID 30097533].
TEX101 interacts with CCT8 (IntAct/BioGRID) [PMID 30097533]; CD177 (IntAct/BioGRID) [PMID 30097533]; CD38 (IntAct/BioGRID) [PMID 30097533]; CD47 (IntAct/BioGRID) [PMID 30097533]; CD59 (IntAct/BioGRID) [PMID 30097533]; CD81 (IntAct/BioGRID) [PMID 30097533]; CD9 (IntAct/BioGRID) [PMID 30097533]; CEACAM1 (IntAct) [PMID 30097533]; CLTC (IntAct/BioGRID) [PMID 30097533]; CLU (IntAct/BioGRID) [PMID 30097533]; COMT (IntAct/BioGRID) [PMID 30097533]; COPA (IntAct/BioGRID) [PMID 30097533]; COPB1 (IntAct/BioGRID) [PMID 30097533]; COX4I1 (IntAct/BioGRID) [PMID 30097533]; COX5A (IntAct/BioGRID) [PMID 30097533]; COX5B (IntAct/BioGRID) [PMID 30097533]; COX6C (IntAct/BioGRID) [PMID 30097533]; COX7A2 (IntAct/BioGRID) [PMID 30097533]; CPM (IntAct/BioGRID) [PMID 30097533]; CPT2 (IntAct/BioGRID) [PMID 30097533]; CSE1L (IntAct/BioGRID) [PMID 30097533]; CST3 (IntAct/BioGRID) [PMID 30097533]; CTSA (IntAct/BioGRID) [PMID 30097533]; CUL3 (IntAct/BioGRID) [PMID 30097533]; CUL4A (IntAct) [PMID 30097533].
TEX101 interacts with CUL9 (IntAct/BioGRID) [PMID 30097533]; CYB5A (IntAct/BioGRID) [PMID 30097533]; CYB5B (IntAct/BioGRID) [PMID 30097533]; CYB5R1 (IntAct/BioGRID) [PMID 30097533]; CYB5R3 (IntAct/BioGRID) [PMID 30097533]; CYC1 (IntAct/BioGRID) [PMID 30097533]; CYRIB (IntAct/BioGRID) [PMID 30097533]; DDOST (IntAct/BioGRID) [PMID 30097533]; DHCR24 (IntAct/BioGRID) [PMID 30097533]; DPEP1 (IntAct/BioGRID) [PMID 30097533]; DPEP3 (IntAct/BioGRID) [PMID 30097533]; DPP4 (IntAct/BioGRID) [PMID 30097533]; DPYSL2 (IntAct/BioGRID) [PMID 30097533]; DYNC1LI1 (IntAct/BioGRID) [PMID 30097533]; EDDM3A (IntAct/BioGRID) [PMID 30097533]; EDDM3B (IntAct/BioGRID) [PMID 30097533]; EIF4A2 (IntAct/BioGRID) [PMID 30097533]; ENG (IntAct/BioGRID) [PMID 30097533]; EPHX1 (IntAct/BioGRID) [PMID 30097533]; F11R (IntAct/BioGRID) [PMID 30097533]; FBP1 (IntAct/BioGRID) [PMID 30097533]; FDPS (IntAct/BioGRID) [PMID 30097533]; FH (IntAct/BioGRID) [PMID 30097533]; FLNB (IntAct/BioGRID) [PMID 30097533]; FOLH1 (IntAct) [PMID 30097533].
TEX101 interacts with GAPDH (IntAct/BioGRID) [PMID 30097533]; GART (IntAct/BioGRID) [PMID 30097533]; GET3 (IntAct/BioGRID) [PMID 30097533]; GFPT1 (IntAct/BioGRID) [PMID 30097533]; GGT3P (IntAct) [PMID 30097533]; GGT5 (IntAct/BioGRID) [PMID 30097533]; GLRX3 (IntAct/BioGRID) [PMID 30097533]; GNB2 (IntAct) [PMID 30097533]; GRK3 (IntAct) [PMID 30097533]; GSR (IntAct/BioGRID) [PMID 30097533]; GSTM3 (IntAct/BioGRID) [PMID 30097533]; H2AC14 (IntAct/BioGRID) [PMID 30097533]; H4C1 (IntAct/BioGRID) [PMID 30097533]; H4C11 (IntAct/BioGRID) [PMID 30097533]; H4C12 (IntAct/BioGRID) [PMID 30097533]; H4C13 (IntAct/BioGRID) [PMID 30097533]; H4C14 (IntAct/BioGRID) [PMID 30097533]; H4C15 (IntAct/BioGRID) [PMID 30097533]; H4C16 (IntAct/BioGRID) [PMID 30097533]; H4C2 (IntAct/BioGRID) [PMID 30097533]; H4C3 (IntAct/BioGRID) [PMID 30097533]; H4C4 (IntAct/BioGRID) [PMID 30097533]; H4C5 (IntAct/BioGRID) [PMID 30097533]; H4C6 (IntAct/BioGRID) [PMID 30097533]; H4C8 (IntAct/BioGRID) [PMID 30097533].
TEX101 interacts with H4C9 (IntAct/BioGRID) [PMID 30097533]; HADHB (IntAct/BioGRID) [PMID 30097533]; HGS (IntAct/BioGRID) [PMID 30097533]; HK1 (IntAct/BioGRID) [PMID 30097533]; HMGCS2 (IntAct/BioGRID) [PMID 30097533]; HNRNPA0 (IntAct/BioGRID) [PMID 30097533]; HNRNPH1 (BioGRID) [PMID 26760575]; HNRNPR (IntAct) [PMID 30097533]; HNRNPUL2 (IntAct/BioGRID) [PMID 30097533]; HPCA (IntAct) [PMID 30097533]; HSD17B6 (IntAct/BioGRID) [PMID 30097533]; HSP90B1 (IntAct/BioGRID) [PMID 30097533]; HSPA5 (IntAct/BioGRID) [PMID 30097533]; HSPD1 (IntAct/BioGRID) [PMID 30097533]; HUWE1 (IntAct/BioGRID) [PMID 30097533]; IGF2R (IntAct/BioGRID) [PMID 30097533]; IPO4 (IntAct/BioGRID) [PMID 30097533]; IQGAP1 (IntAct/BioGRID) [PMID 30097533]; ISYNA1 (IntAct/BioGRID) [PMID 30097533]; ITGA6 (IntAct/BioGRID) [PMID 30097533]; ITGAM (IntAct/BioGRID) [PMID 30097533]; ITGB1 (IntAct/BioGRID) [PMID 30097533]; ITGB2 (IntAct/BioGRID) [PMID 30097533]; IVD (IntAct/BioGRID) [PMID 30097533]; IZUMO4 (IntAct/BioGRID) [PMID 30097533].
TEX101 interacts with KIAA1210 (IntAct/BioGRID) [PMID 30097533]; KLHL8 (IntAct/BioGRID) [PMID 32296183]; KLK3 (IntAct/BioGRID) [PMID 30097533]; KPNB1 (IntAct/BioGRID) [PMID 30097533]; LAMP1 (IntAct/BioGRID) [PMID 30097533]; LAMP2 (IntAct/BioGRID) [PMID 30097533]; LDHA (IntAct/BioGRID) [PMID 30097533]; LDHC (IntAct/BioGRID) [PMID 30097533]; LMAN1 (IntAct/BioGRID) [PMID 30097533]; LMAN2 (IntAct/BioGRID) [PMID 30097533]; LRPPRC (IntAct/BioGRID) [PMID 30097533]; MAP4K4 (IntAct/BioGRID) [PMID 30097533]; MBOAT7 (IntAct/BioGRID) [PMID 30097533]; MFAP4 (IntAct/BioGRID) [PMID 30097533]; MFGE8 (IntAct/BioGRID) [PMID 30097533]; MGAM (IntAct/BioGRID) [PMID 30097533]; MIF (IntAct/BioGRID) [PMID 30097533]; MME (IntAct/BioGRID) [PMID 30097533]; MYH14 (IntAct/BioGRID) [PMID 30097533]; MYH9 (IntAct/BioGRID) [PMID 30097533]; MYLK (IntAct/BioGRID) [PMID 30097533]; NCALD (BioGRID) [PMID 30097533]; NDRG4 (IntAct/BioGRID) [PMID 30097533]; NDUFA4 (IntAct/BioGRID) [PMID 30097533]; NONO (IntAct/BioGRID) [PMID 30097533].
TEX101 interacts with NSF (IntAct/BioGRID) [PMID 30097533]; NT5E (IntAct/BioGRID) [PMID 30097533]; PAPSS2 (IntAct/BioGRID) [PMID 30097533]; PATE1 (IntAct/BioGRID) [PMID 30097533]; PCDH18 (IntAct/BioGRID) [PMID 30097533]; PCYOX1L (IntAct/BioGRID) [PMID 30097533]; PDCD6IP (IntAct/BioGRID) [PMID 30097533]; PDE6A (IntAct/BioGRID) [PMID 30097533]; PFKL (IntAct/BioGRID) [PMID 30097533]; PGAM1 (IntAct/BioGRID) [PMID 30097533]; PGC (IntAct/BioGRID) [PMID 30097533]; PGRMC2 (IntAct/BioGRID) [PMID 30097533]; PICK1 (IntAct/BioGRID) [PMID 32296183]; PKD1L1 (IntAct/BioGRID) [PMID 30097533]; PLAU (BioGRID) [PMID 19017363]; PLAUR (BioGRID) [PMID 19017363]; PLIN3 (IntAct/BioGRID) [PMID 30097533]; PMPCA (IntAct/BioGRID) [PMID 30097533]; PPIC (IntAct/BioGRID) [PMID 30097533]; PPP2R1A (IntAct/BioGRID) [PMID 30097533]; PPP2R2A (IntAct) [PMID 30097533]; PRAF2 (IntAct/BioGRID) [PMID 30097533]; PRKAR2A (IntAct/BioGRID) [PMID 30097533]; PRKAR2B (IntAct/BioGRID) [PMID 30097533]; PRND (IntAct/BioGRID) [PMID 30097533].
TEX101 interacts with PRSS8 (IntAct/BioGRID) [PMID 30097533]; PSAP (IntAct/BioGRID) [PMID 30097533]; PSCA (IntAct/BioGRID) [PMID 30097533]; PSMA5 (IntAct/BioGRID) [PMID 30097533]; PSMC4 (IntAct/BioGRID) [PMID 30097533]; PSMC5 (IntAct/BioGRID) [PMID 30097533]; PSMD1 (IntAct/BioGRID) [PMID 30097533]; PSMD12 (IntAct/BioGRID) [PMID 30097533]; PSMD13 (IntAct/BioGRID) [PMID 30097533]; PSMD3 (IntAct/BioGRID) [PMID 30097533]; PSMD6 (IntAct/BioGRID) [PMID 30097533]; PSMD8 (IntAct/BioGRID) [PMID 30097533]; PSME1 (IntAct/BioGRID) [PMID 30097533]; PYGB (IntAct/BioGRID) [PMID 30097533]; PYGL (IntAct/BioGRID) [PMID 30097533]; RAB14 (IntAct/BioGRID) [PMID 30097533]; RAB27B (IntAct) [PMID 30097533]; RAB2A (IntAct/BioGRID) [PMID 30097533]; RAB5B (IntAct/BioGRID) [PMID 30097533]; RAB6A (IntAct) [PMID 30097533]; RABAC1 (IntAct/BioGRID) [PMID 30097533]; RARS1 (IntAct/BioGRID) [PMID 30097533]; RBBP4 (IntAct) [PMID 30097533]; RBM27 (IntAct/BioGRID) [PMID 30097533]; REEP6 (IntAct/BioGRID) [PMID 30097533].
TEX101 interacts with ROPN1 (IntAct) [PMID 30097533]; RPL14 (IntAct/BioGRID) [PMID 30097533]; RPL26 (BioGRID) [PMID 30097533]; RPL26L1 (IntAct) [PMID 30097533]; RPL35 (IntAct/BioGRID) [PMID 30097533]; RPL39 (BioGRID) [PMID 30097533]; RPL39P5 (IntAct) [PMID 30097533]; RPL5 (IntAct/BioGRID) [PMID 30097533]; RPL6 (IntAct/BioGRID) [PMID 30097533]; RPN1 (IntAct/BioGRID) [PMID 30097533]; RPN2 (IntAct/BioGRID) [PMID 30097533]; RPS2 (IntAct/BioGRID) [PMID 30097533]; RPS27 (BioGRID) [PMID 30097533]; RPS27L (IntAct) [PMID 30097533]; RTCB (IntAct/BioGRID) [PMID 30097533]; RUVBL1 (IntAct/BioGRID) [PMID 30097533]; SAMHD1 (IntAct/BioGRID) [PMID 30097533]; SAR1B (IntAct) [PMID 30097533]; SCARB2 (IntAct/BioGRID) [PMID 30097533]; SCCPDH (IntAct/BioGRID) [PMID 30097533]; SCPEP1 (IntAct/BioGRID) [PMID 30097533]; SDHB (IntAct/BioGRID) [PMID 30097533]; SEC22B (IntAct/BioGRID) [PMID 30097533]; SEMG1 (IntAct/BioGRID) [PMID 30097533]; SEPTIN2 (IntAct/BioGRID) [PMID 30097533].
TEX101 interacts with SERPINB9 (IntAct/BioGRID) [PMID 30097533]; SERPINH1 (IntAct/BioGRID) [PMID 30097533]; SHROOM3 (IntAct/BioGRID) [PMID 30097533]; SKP1 (IntAct/BioGRID) [PMID 30097533]; SLC25A3 (IntAct/BioGRID) [PMID 30097533]; SLC25A4 (IntAct/BioGRID) [PMID 30097533]; SLC2A14 (IntAct) [PMID 30097533]; SLC44A2 (IntAct/BioGRID) [PMID 30097533]; SLC7A5 (IntAct/BioGRID) [PMID 30097533]; SNU13 (IntAct/BioGRID) [PMID 30097533]; SNX1 (IntAct/BioGRID) [PMID 30097533]; SPACA1 (IntAct/BioGRID) [PMID 30097533]; SPACA4 (IntAct/BioGRID) [PMID 30097533]; SPACA9 (IntAct/BioGRID) [PMID 30097533]; SSB (IntAct/BioGRID) [PMID 30097533]; STAT1 (IntAct/BioGRID) [PMID 30097533]; STOML2 (IntAct/BioGRID) [PMID 30097533]; SUCLA2 (IntAct/BioGRID) [PMID 30097533]; SURF4 (IntAct/BioGRID) [PMID 30097533]; SYNGR2 (IntAct/BioGRID) [PMID 30097533]; SYPL1 (IntAct/BioGRID) [PMID 30097533]; TAGLN2 (IntAct/BioGRID) [PMID 30097533]; TARDBP (IntAct/BioGRID) [PMID 30097533]; THY1 (IntAct/BioGRID) [PMID 30097533]; TKFC (IntAct/BioGRID) [PMID 30097533].
TEX101 interacts with TMED9 (IntAct/BioGRID) [PMID 30097533]; TMT1A (IntAct/BioGRID) [PMID 30097533]; TMX4 (IntAct/BioGRID) [PMID 30097533]; TNPO1 (IntAct) [PMID 30097533]; TPD52L2 (IntAct/BioGRID) [PMID 30097533]; TPP1 (IntAct/BioGRID) [PMID 30097533]; TUBB (IntAct/BioGRID) [PMID 30097533]; TUBB4A (BioGRID) [PMID 30097533]; TUBB4B (IntAct) [PMID 30097533]; TUBB8 (IntAct/BioGRID) [PMID 30097533]; UBA2 (IntAct/BioGRID) [PMID 30097533]; UQCRC2 (IntAct/BioGRID) [PMID 30097533]; VAMP3 (IntAct) [PMID 30097533]; VCP (IntAct/BioGRID) [PMID 30097533]; VDAC1 (IntAct/BioGRID) [PMID 30097533]; WDR1 (IntAct/BioGRID) [PMID 30097533]; XRCC5 (IntAct/BioGRID) [PMID 30097533]; ZPBP (IntAct/BioGRID) [PMID 30097533].